# DNA replication preinitiation complex assembly

Organism: Xenopus laevis
Source: Gene Ontology annotations
Aspect: biological process
Evidence codes: IEA electronic annotation; IMP mutant phenotype

The aggregation, arrangement and bonding together of a set of components to form the DNA replication preinitiation complex, a protein-DNA complex that is assembled at DNA replication origins as part of initiation of DNA replication. The complex consists of proteins that initiate the DNA binding, melt the helix and enable helicase activity.

Genes annotated directly (3):
- cdt1.L (chromatin licensing and DNA replication factor 1 L homeolog): acts upstream of or within, IEA
- cdt1.S (chromatin licensing and DNA replication factor 1 S homeolog): acts upstream of or within, IEA
- topbp1.L (DNA topoisomerase II binding protein 1 L homeolog): acts upstream of or within, IMP PMID:12743046

Identifier: GO:0071163
Synonyms: DNA replication preinitiation complex formation; pre-IC complex assembly
Parent terms: is a cell cycle process; is a protein-DNA complex assembly; part of nuclear DNA replication
Child terms with annotated genes: GINS complex assembly (1)
